# Small cell carcinoma of prostate

Organism: Homo sapiens
Source: DisGeNET, all sources
Class: Neoplastic Process

Score below 0.1, mostly text-mined (8):
TMPRSS2, ERG, ALK, AR, DUSP1, INSM1, LIPE, POMC

UMLS: C1300585
